# GO0042246 tissue regeneration

Organism: Rattus norvegicus
Source: miEAA, miRWalk GO mature

microRNAs (1):
rno-miR-34a-5p
